Disease: Hepatitis A
Organism: Homo sapiens
Source: DisGeNET, all sources
Class: Disease or Syndrome
UMLS: C0019159

Score 0.1 to 0.3 (6):
- AFP (alpha fetoprotein)
- GPT (glutamic--pyruvic transaminase)
- IFNG (interferon gamma)
- TNF (tumor necrosis factor)
- TP53 (tumor protein p53)
- HAVCR1 (hepatitis A virus cellular receptor 1)

Score below 0.1, mostly text-mined (445):
COX8A IFNA1 IFNA13 HLA-DRB1 ARHGEF5 TIMELESS IL4 TGFB1 ALB CXCL10 IL33 IFNB1 IL17A VIPR1 PDLIM5 IL22 MIR122 EXT1 HLA-A IL1B IL10 IL18 PTGS2 SPP1 RIPK1
TNFSF10 SOCS3 SLC17A5 CD274 ERVK-6 HAVCR2 RBM45 IFNL3 NAT2 CTLA4 CYP2E1 EPHX1 CXCL2 GSTM1 IFNA2 IL6 LGALS1 LGALS3 MRC1 NTSR1 PAEP ABCB1 TLR2 TLR4 XRCC1
SIRT1 GOLM1 IL17D TLR9 MAVS IL27 MIR223 ERVK-32 PARP1 AGT AHR BCL2 OPN1SW CAT CDKN1A CDKN2A CDSN ABCC2 CREB1 CTNNB1 ACE ESRRB F10 G6PD GSR
GSTT1 HFE HGF HLA-G HSPA5 IGFBP7 IL1A IL2RA CXCL8 TNFRSF9 ISG20 EPCAM MT-CO2 MYC NOS2 PCSK1 ABCB4 SERPINA1 PON1 RIT2 RNASEL S100A4 CCL4 CCL16 TLR3
TXN UROD VTN NR0B2 SPAG9 CLOCK ABCB6 IL18BP RIPK3 ERVW-1 FOXP3 TLR7 NCKIPSD UGT1A1 AHI1 MYDGF TIPE2 NLRP3 EMB SLCO6A1 IFNL1 GSTK1 CCR2 MICA ERVK-20
MTCO2P12 SERPINA3 ACTB ACTG1 ACTG2 ADA AGRP ALDH2 AMELY APBA2 APC AIRE BIRC5 APOA2 APOA4 APOB APOE FAS B2M BCHE BCL6 CALR CASP3 CCNE1 CD1D
CD4 CD5L MS4A1 CD58 CD68 CD81 CDKN2B CLU CLTC CCR4 COL11A2 COL15A1 COMP CLDN3 CLDN7 CRK CRP MAPK14 CSE1L CSF3 CTNND1 CUX1 CYP2B6 CYP2C19 CYP2C9
CYP19A1 CYP27A1 DDX3X DLAT DMBT1 DPP4 ECHS1 EIF4E EPHA1 ERBB2 FBL ESR1 F2 F8 FLNA FLT3LG FLT4 FUT8 GABPA GJA1 GPC3 GLI2 CXCR3 GPR39 GSPT1
GSTP1 GTF2H1 HAS1 HAS3 HIF1A UBE2K HLA-C HLA-DQA1 HMGB1 HNRNPA1 HNRNPA2B1 IGF1 IL1RN IL2 IL5 IL11 IL12B IL13 IL15 IRF1 IRS1 ITGAL JAK2 JUN JUNB
KIR2DS1 KIR3DL2 KLRB1 KLRC1 KRT7 KRT18 LAG3 LDLR LEP LEPR LGALS9 LSAMP LTBP2 LTBR MARCKS MAS1 MDM2 MEFV MGMT CD99 CXCL9 MLH1 NR3C2 CD200 MSD
MT-CYB MTHFR MTTP MYCN NCAM1 NFE2L2 NGF GNE CNOT3 OGG1 OPRM1 OXA1L PDCD1 PHB1 PIGR PLP2 PML MAPK1 MAPK8 PTPN11 RAG2 RAP1A RELA RHD BRD2
RRM2 SARS1 SERPINB3 SERPINB4 CCL2 CXCL11 SLC4A1 SLC10A1 SMN1 SMN2 SON SOX11 SPINT1 AKR1D1 TRIM21 RO60 STAT3 SYT1 ADAM17 SERPINA7 TDO2 TGFA TGFB2 TGFB3 THRA
TIMP2 TP73 TNFRSF4 TYRO3 UBE2D1 UMOD VDR VEGFA NELFE TFEB AIMP2 CDR3 SMARCA5 ABCB11 SOCS1 PROM1 SQSTM1 DDX18 PKD2L1 ARTN CLDN1 MYOM2 MSC CRLF1 TCEAL1
ADIPOQ GRAP2 FHL5 PTGES CXCL14 CCL4L2 BCAR1 PARP2 NAMPT MERTK ATG7 ARFGEF1 AHSA1 SLCO1B1 IVNS1ABP POSTN IGF2BP1 KHDRBS1 ALDH1L1 FGL2 ESM1 ACOT7 KLRK1 KIF1B COLGALT2
KDM6B ARC NUP62 RNF19A TIPARP KRT23 SETBP1 POLDIP2 NSG1 LAMP3 BBC3 IL37 VPS4A IL17C HPGDS SETD2 ICOS TBX21 NDUFA13 DCTN4 LEF1 CPA4 FKBP11 CRNKL1 IL23A
NBAS TREM2 KRT20 CLQTL1 RHOF DDX56 SARS2 CCDC88A BTNL2 RETN SLC12A9 KLHL1 IL21 GOLPH3 NOD2 IFIH1 GORASP1 WNK1 FTO DHX58 BIRC7 RNF34 LPAL2 ARHGAP24 TRIM55
TRIM63 TSLP GGTLC1 VASN CYCSP25 IL17RE IL34 COMMD1 PGAM5 ARID2 MLKL REXO1L1P SGMS1 COPD HNF1A-AS1 ABCB5 ACTBL2 MALAT1 CCL4L1 MIR106B MIR139 MIR143 MIR146A MIR196A2 MIR203A
MIR210 MIR215 MIR96 MIR98 POTEKP MIR4435-2HG MIR499A HYCC1 POTEM H3P16 MIR602 POTEF HULC SYCE1L CD24 TMX2-CTNND1 KLRC4-KLRK1 LOC102724197 LOC110806263 H3P10
